D-glucose binding
Danio rerio, Gene Ontology annotations

Binding to D-enantiomers of glucose.

Identifier: GO:0005536
Parent terms: is a monosaccharide binding
Aspect: molecular function
Evidence codes: IEA electronic annotation

Genes annotated directly (2):
- gck (glucokinase (hexokinase 4)): enables, IEA
- hkdc1 (hexokinase domain containing 1): enables, IEA
